Organism: Candida dubliniensis CD36
Source: Gene Ontology annotations
Aspect: biological process
Evidence codes: IEA electronic annotation

Genes annotated directly (1):
- PRS (putative proline--tRNA ligase): acts upstream of or within, IEA

GO term: prolyl-tRNA aminoacylation
The process of coupling proline to prolyl-tRNA, catalyzed by prolyl-tRNA synthetase. The prolyl-tRNA synthetase is a class-II synthetase. The activated amino acid is transferred to the 3'-OH group of a methionine-accetping tRNA.
Identifier: GO:0006433
Parent terms: is a tRNA aminoacylation for protein translation
